Cell type: DLNP_85, allen brain
Species: Homo sapiens
Database: Human Reference Atlas ASCT+B tables
Located in: gray matter of forebrain
Organ: allen brain
References: Siletti, Kimberly et al. 2022. "Transcriptomic diversity of cell types across the adult human brain." bioRxiv. https://doi.org/10.1101/2022.10.12.511898; https://doi.org/10.1101/2022.10.12.511898

Gene markers (3):
FER1L6-AS2, SGO1-AS1, TACR3
